Set: PMC9538974-JCB 202111137 TableS3.xlsx-AD16 EX527 Up Genes GO BP-Unnamed 82
Species: Homo sapiens
Database: Enrichr library Rummagene signatures
Study: PMC9538974
Set type: gene sets mined from supplementary tables of open-access papers
Resource: https://rummagene.com/

Labelled up (23):
PKN1 GDF15 DDR2 GM2A EMP2 MAP2K2 ZFP36L2 AKR1C4 MALT1 AKR1C1 LRP5 RAP2B ZSWIM8 MKLN1 DLG5 TRIM32 AKR1C2 AKR1C3 CPT1A ATP6V0A1 GDNF NTN1 ABR
